SETDB2 (SET domain bifurcated histone lysine methyltransferase 2)
Homo sapiens, ChEA3 tissue library, upper GI

Content: genes co-expressed with the factor in samples of this tissue

Co-expressed genes (300):
CREB3L2 MYH4 RARS1P1 RPL36AP10 RP3-337H4.6 ZNF799 KIF25 CNTNAP3P1 CSPG5 FDX2 SDAD1 IL17RA PTGER1 AC084219.2 TBX19 BRAF RP11-824M15.3 RPL7P1 TP53INP1 RP11-456P18.2 SMPD1 RP11-266L9.4 RP11-347H15.2 COL13A1 EEF1A1P11
AC079922.2 RP11-317B7.2 RP11-395C17.1 UQCRC2P1 CFL1P7 AC126365.1 POM121L8P CD177P1 CCNL1 GUCA2A EIF1P7 RP11-613H2.2 RPL35AP32 CASP5 SMIM11B DAQB-331I12.15 CDC42P6 AC096949.1 SLC25A5P3 RP11-359H18.2 AC073072.7 SLF2 GASK1A SLC26A3 CYP4Z1
RP11-211A18.1 RP11-1396O13.1 RP11-115N12.1 RP11-713C19.2 RPL5P31 CMA1 XRN1 CNOT3 PCDHGB1 SYP STIM2 RPL18A MRPL37P1 RP3-347M6.2 MEIS3P1 CTD-2410N18.5 TRPM6 CTC-308K20.4 COL4A4 RP11-640N20.6 FSCN2 GAPDHP74 H6PD FBRSL1 IGDCC4
TP53I13 PRR16 TOE1 LHFPL5 RPL7P37 IRAK4 KL PLEKHH2 ASB14 NECTIN4-AS1 RDH13 CRX CLIC4P1 C3orf70 HOXB4 RPL10P14 GALNS UVRAG RP11-434D2.9 DNAJC11 RPL5 BCL9 PLSCR4 PRPF40B SLC16A2
PEAR1 ARIH2OS LRRC25 RPS23P1 CYP3A7-CYP3A51P IFITM10 CTB-60B18.22 AIG1 GLUD2 SHROOM2 COX19 AGO3 PRKAG1 GOLGA6L22 TMEM260 MTND4P30 ROBO1 LSM1P1 DPH1 RP11-134E15.2 HEPACAM2 TEK MAPK11 TAGLN2P1 ZNF844
TPI1P1 NFATC2 ZNF846 LSM8 RP11-1016B18.1 DHRS11 RP13-582O9.6 AL132640.1 FRMD4A CAPZA2 ADAMTS16 FAM20C ADORA2A RP11-170N16.2 DPF2 DPT DAPK2 CIDEC RP11-597G23.1 AC006335.11 KBTBD12 ZNF254 RP11-438J1.1 RPS27 RP4-706A16.3
MMP19 L3HYPDH DGCR8 ZNF467 CGB2 RPL6P30 ARMC10P1 C12orf42 ZNF157 DACH2 HHIP AGTPBP1 RAB4A RFX6 BTBD7 DHX34 IRF8 METTL21A RAB3IL1 MOB1B EXD1 CALN1 CDH11 TTR CLEC4M
KMT2C EEF1A1P28 ARPC3P1 BP-2168N6.3 ARHGEF39 RP11-417J1.3 IL27RA SGCD RP11-170N16.1 NAV1 PLAG1 LYRM7 DUSP15 PCDHGA2 TGFB3 NDUFA5P8 MED20 DBR1 FGD5 DELEC1 FCGR2A PRKCG TSEN15P1 HHLA1 AGAP7P
SLC35F3 RP4-799G3.1 RP11-762I7.5 ADAM28 IGSF1 AC009487.6 RP11-756P10.7 CTD-2207L17.1 RP11-212P7.1 HINT1P1 SDCBP2P1 CALCOCO2 UFL1 TRDMT1 CDX4 ACSL1 RP11-790I12.4 SPRED1 STPG4 CCDC68 AC024082.3 OR4K12P CTB-161J7.2 RLIMP2 TFPT
ARL3 RFTN2 ACE3P MARK2P11 FDXACB1 ARHGAP28 RP11-366M4.15 OR9A1P ZNF123P RP11-210N13.1 TEDC2 GPRIN3 HELT MTND5P22 CA5A CBX1P5 RP11-348M3.6 PPBPP1 RPL21P120 RP11-813B8.1 RP4-801G22.3 GHR USP24P1 RP11-1109M24.15 RP11-648O15.1
ZNF302 AL135787.1 XXBAC-B33L19.10 GPR12 PRSS37 IMP3P2 IFNWP9 PPIAP28 OR5D2P DNM1P30 MTND4LP3 VN1R33P TRBV5-5 RASGRP4 C4B MTCO2P4 RP11-471M2.4 OR10D4P BNIP3P31 RPL21P66 AC002523.1 COX6CP5 ZNF559 RP11-811O14.1 AANAT
RP11-402D21.3 TRPC5 TMIGD1 ARHGAP6 OR56B3P RP11-603J24.7 RNASE8 OR11Q1P MAS1LP2 RP4-813F11.3 ZNF430 MTND4LP2 SNURFL RP11-408P14.1 AP000351.4 OR1I1 RP11-655M14.4 AC003958.6 OR4M2 ICOSLG RP1-81D8.5 CLUHP4 RPL31P53 OR52J3 UCN3
